Organism: Homo sapiens
Source: Enrichr library ARCHS4 TFs Coexp
Set type: genes whose expression correlates most with the named gene across public RNA-seq samples
Resource: http://amp.pharm.mssm.edu/archs4

Genes (299):
ABI2, ABTB3, AC000095.12, AC004129.9, AC005522.6, AC007386.3, AC007906.1, AC009362.2, AC009506.2, AC024937.4, AC079922.2, AC083899.1, ACBD6, ADAM20P1, ADPRM, AIMP1P1, AL132640.1, ALG11, ANKRD36, ANKRD42, ANKRD46, AP2A2, AP4E1, ARHGEF12, ARIH1,
ATF4P3, ATP6V1G2, ATP9A, BASP1, BAZ2B, BCLAF1, BCLAF1P2, BICDL1, BMS1P4, BNIP3P1, BRAF, BRD10, BRD7P4, BTBD8, CADM2, CAMK4, CASD1, CATSPERD, CATSPERG, CCDC107, CCDC88A, CDH12P1, CDH12P3, CDH12P4, CDH18,
CDK5R1, CDKL5, CELF3, CELF5, CEP126, CEP170, CHML, CHMP1A, CNGB1, COA3, COX20, CROCCP3, CSRNP3, CTD-2501B8.1, CTD-2521M24.4, CTD-2554C21.2, CTNNA2, DCAF11, DEAF1, DIP2C, DNAAF9, DNAJC21, DNER, DPF1, DZIP1,
EML1, ENO1P1, F8A1, FAHD2A, FAM117B, FAM156A, FAM222A, FAM32A, FANCC, FAXC, FIGN, FLRT2, FRMPD4, FSIP2, FYTTD1, FZD3, G2E3, GAPDHP59, GAPDHP74, GFOD2, GNAO1, GNG3, GNRHR2, GRAMD4P3, GRIA2,
GRIK1, GRIK2, GRIN3A, GRM5, H2AZ2, HCN3, HERC2P5, HERC2P8, HMGB1P35, HOOK2, HSD17B7, HSPE1P13, HTN1, IFT54, IGSF3, IRAK1BP1, IRGQ, IRX1, KATNAL2, KCNE1, KCTD8, KIF21A, KIF6, KRT42P, KRT8P33,
LASP1NB, LLNLF-187D8.1, LMNTD1, LMTK3, LRCH3, LRTM2, LYRM9, MAB21L3, MAP2, MAPDA, MARCHF9, MB21D2, MBD5, MCRIP1, MED1, MED17, MLH3, MPHOSPH8, MPPED2, MSANTD3-TMEFF1, MTCO3P12, MTND1P15, MTND4P16, MUM1, MUS81,
MYLK3, NCAM1, NEDD4, NEGR1, NFASC, NKAIN3, NOC2LP1, NPIPA1, NPTXR, NR2F1, NSD3, NTRK3, NUDT6, NUP42, NUTM2HP, PABPC1L2B, PAK1, PAK3, PCDH9, PCDHB2, PCDHB4, PCLO, PDE4C, PGAP1, PGBD5,
PHIP, PIAS2, PID1, PKNOX1, PLEKHA6, PLIN5, PLPPR2, PLXNA3, PPP1R3G, PRMT8, PRRC2C, PSMD10P1, PTGES3L, PTPN5, PTPRD, PXK, RAB11FIP3, RBM28, RCCD1, RGPD4, RGPD6, RNF111, RNF214, RNFT2, RP11-123M21.2,
RP11-147I11.1, RP11-153M7.3, RP11-166N6.3, RP11-177B4.1, RP11-252I14.2, RP11-252O18.3, RP11-290L7.5, RP11-345K20.2, RP11-347C12.1, RP11-347H15.5, RP11-39C10.1, RP11-402K9.1, RP11-437B10.1, RP11-447H19.1, RP11-487E1.2, RP11-492I2.1, RP11-4M23.4, RP11-556O9.3, RP11-58E21.1, RP11-638L3.4, RP11-656G20.1, RP11-680E19.1, RP11-697N18.2, RP11-73E6.2, RP11-974F13,
RP11-974F13.1, RP3-403A15.5, RP4-657E11.10, RPL31P12, RPL7P32, RPS15AP6, RPS18P9, RPS24P16, RPS24P18, RRP36, RUNDC3B, SAMM50, SCG3, SCN2A, SCN3A, SCN3B, SDCBPP2, SEPTIN3, SESTD1, SETBP1, SGIP1, SHISA7, SHISA8, SLC18B1, SLC30A3,
SLC9A4, SLITRK1, SMIM45, SMIM8, SNTG1, SPSB4, SREK1, SSTR2, ST8SIA2, STAU2, STMN4, STXBP5L, SYT1, SYT15, TAF3, TAFA5, TCEANC, TENM2, TENM3, TERF2IP, THAP12P2, TMEM121, TMPRSS5, TOMM20L, TRIM46,
TSG101, TTC3, TTC9B, TUBA1A, TULP4, USE1, USP32P1, VEZF1P1, YPEL5P2, ZDHHC14, ZEB2P1, ZFP1, ZIM3, ZMAT4, ZNF292, ZNF333, ZNF37A, ZNF497, ZNF510, ZNF578, ZNF608, ZNF777, ZNF829, ZNF969P

Set: ESRRG human tf ARCHS4 coexpression
